Organism: Rattus norvegicus
Source: miRDB v6.0
Method: targets predicted by MirTarget, scored from 50 to 100; a score above 80 is most likely real

Predicted targets, score 80 to 90 (129):
2510039O18Rikl Abcc4 Acsl3 Adam19 Aldh5a1 Alg5 Anks1a Ap1s3 Ark2n Armcx2 Aspn Atp1a2 B4galt1 Bak1 Bloc1s2 Ca13 Cacna1c Camsap1 Ccdc28a Ccnj Ccnt2 Cdk2ap1 Cemip2 Cldnd1 Cops2
Crebbp Crebzf Ctsl Dab2 Dcdc2a Dnajc21 Ehd1 Eif3a Elapor2 Ep400 Epha2 Erlin1 Etf1 Ezh2 Fam222b Fam53b Fbxl19 Fbxo11 Fbxo22 G2e3 Gnpnat1 Gpsm1 Grb10 Grtp1 Hdx
Hgf Hoxc4 Hoxd13 Kiaa0319l Klf10 Klhl42 Klra17 Lnx2 Lrch1 Mab21l1 Man2a1 Map7d3 Matr3 Mier3 Mmp12 Mras Mtx2 Naa15 Nabp1 Nagpa Nampt Nceh1 Ndfip2 Nfe2l3 Nrsn1
Nus1 Nxpe3 Palb2 Pals2 Pawr Peli2 Pfkfb2 Phaf1 Phf20l1 Plekhh1 Plp1 Ppig Prkcq Qrfprl Rap2c Rassf3 Rb1 Rcn2 Rdh14 Rhoq Rnf6 Rrp15 Sar1b Sbno1 Slc19a2
Slc25a46 Slc30a5 Slc38a6 Slc9a2 Snn Stmn1 Styx Tesk2 Tmed2 Tmem33 Tmem41b Tob1 Trim65 Trpc3 Ttpa Twf1 Txndc15 Ube2e2 Ube2h Ubn2 Ugt8 Usp15 Usp25 Wnk1 Zcchc24
Zfhx4 Zfp275 Zfp330 Zfp598

Predicted targets, score 90 to 100 (84):
Abca5, Adam17, Adm, Anks1b, Bfar, Bod1, C1h9orf40, Capn10, Ccn2, Ccnjl, Cd200, Cdk8, Chac1, Chfr, Cipc, Clasp2, Cpsf2, Crebrf, Dmrt3, Dusp5, Epb41l3, Epc1, Epc2, Eri2, Fam98a,
Fgd1, Gata5, Gmds, Hsbp1, Hyal4, Il36b, Inhbb, Jag1, Kpna2, Lsm12, Mapk6, Msantd1, Mtfmt, Mxi1, Nab1, Nap1l5, Nup88, Osbpl11, Pcdh18, Plod2, Ppp1r15b, Ppp3cb, Prkcd, Prr5l, Rab5if,
Rbm24, Rcor1, Rps6ka2, Sft2d3, Skp2, Slc25a16, Slc38a2, Slc7a11, Smad1, Srp19, Ssh2, Stac2, Stk39, Stradb, Strbp, Timcc, Tmem184b, Tmem68, Tmx1, Tnrc6b, Tsc22d2, Ttc13, Ube4b, Ulk1, Ulk2,
Usp3, Usp9x, Vangl2, Xpa, Zdhhc6, Zfp410, Zfp518a, Zfp608, Zfp667

Transcript models since retired from RefSeq, score 80 or more (4):
- NM_001024779
- NM_001106467
- NM_001106690
- NM_001106914

microRNA: rno-miR-26a-5p
